CNTF
Homo sapiens, miEAA, miRTarBase mature

microRNAs (14):
hsa-miR-574-5p, hsa-miR-8485, hsa-miR-5010-3p, hsa-miR-3616-5p, hsa-miR-551b-5p, hsa-miR-4455, hsa-miR-573, hsa-miR-377-3p, hsa-miR-8068, hsa-miR-147a, hsa-miR-511-3p, hsa-miR-6818-5p, hsa-miR-6867-5p, hsa-miR-4795-5p
